Organism: Xenopus laevis
Source: Alliance of Genome Resources disease annotations
Evidence codes: IEA electronic annotation

Associated genes (4):
- f3.L (coagulation factor III (thromboplastin, tissue factor) L homeolog): marker via orthology, IEA based on F3 (Hsa)
- serpinh1.L (serpin peptidase inhibitor, clade H (heat shock protein 47), member 1, (collagen binding protein 1) L homeolog): implicated via orthology, IEA based on SERPINH1 (Hsa)
- f3.S (coagulation factor III (thromboplastin, tissue factor) S homeolog): marker via orthology, IEA based on F3 (Hsa)
- serpinh1.S (serpin peptidase inhibitor, clade H (heat shock protein 47), member 1, (collagen binding protein 1) S homeolog): implicated via orthology, IEA based on SERPINH1 (Hsa)

Disease: preterm premature rupture of the membranes
A female reproductive system disease characterized by rupture of chorioamniotic membranes before 37 weeks of gestation.
Identifier: DOID:0111144
Synonyms: PPROM; preterm premature rupture of fetal membranes; preterm PROM (pregnancy)
Parent terms: is a female reproductive system disease; is a Fetal Membranes, Premature Rupture
